SB 204741
Homo sapiens, DGIdb

Targets (12):
- BRCA1 (BRCA1 DNA repair associated): DTC
- CYP1A2 (cytochrome P450 family 1 subfamily A member 2): DTC
- CYP2C19 (cytochrome P450 family 2 subfamily C member 19): DTC
- CYP2C9 (cytochrome P450 family 2 subfamily C member 9): DTC
- CYP3A4 (cytochrome P450 family 3 subfamily A member 4): DTC
- FGF22 (fibroblast growth factor 22): DTC
- HTR2B (5-hydroxytryptamine receptor 2B): inhibitor; GuideToPharmacology
- HTR2C (5-hydroxytryptamine receptor 2C): inhibitor; GuideToPharmacology
- MAPT (microtubule associated protein tau): DTC
- NPC1 (NPC intracellular cholesterol transporter 1): DTC
- RAB9A (RAB9A, member RAS oncogene family): DTC
- THPO (thrombopoietin): DTC
